hsa-miR-345-3p
Homo sapiens, ENCORI (starBase), predicted sites supported by Argonaute CLIP-seq

Targets (685):
ABCC5, ABHD3, ABL2, AC007192.1, ACADSB, ACER2, ACHE, ACTG1, ACTMAP, ADAM19, ADAR, ADCY6, ADCY9, AEN, AGO2, AGTRAP, AIFM1, AKAP11, AKAP13, AL590764.2, ALPK3, ALPL, AMBRA1, AMDHD2, ANAPC16,
ANKRD33B, ANKRD50, ANKRD52, ANKS1A, ANPEP, AP002748.5, AP002990.1, AP2B1, APBB2, APC, AQP3, ARCN1, AREL1, ARHGAP12, ARHGAP29, ARHGEF2, ARHGEF9, ARID3A, ARID3B, ARK2N, ARL10, ARL6IP4, ARMC1, ARPC5, ASB7,
ASPH, ATL2, ATP10D, ATP5MC3, ATP6V0B, ATP6V1B2, ATXN1, B3GLCT, B4GALT1, B4GALT6, BAALC, BACH1, BAG1, BAG4, BAP1, BBC3, BBS1, BET1, BHLHE40, BMF, BPNT2, BRCA1, BRIP1, BRWD1, BTRC,
C1orf198, C5orf24, CACFD1, CACNA2D1, CACNB2, CAMSAP3, CAMTA2, CAPN1, CAPRIN1, CARM1, CBFB, CBLL1, CBLN2, CBX5, CCDC47, CCNJL, CD74, CD81, CDC37L1, CDC42SE1, CDCA4, CDH13, CDH5, CDIPT, CDK12,
CDK17, CDK19, CDR2L, CDS2, CELSR2, CENPF, CEP68, CFLAR, CGN, CHD9, CHORDC1, CIRSR, CLDN12, CLOCK, CNRIP1, CNTNAP1, COL12A1, COL4A1, COQ9, CORO1C, CRCP, CSNK2A1, CTDSP2, CUX1, CYB5R3,
CYTH1, CYTH2, DAAM1, DAG1, DAZAP2, DBNL, DCUN1D3, DDHD1, DDIAS, DDX54, DENND4C, DENND5B, DEPP1, DERL1, DHX33, DNAJA4, DNAJB5, DPYSL2, DRAM2, DUS1L, DUSP6, DUSP7, DYRK2, E2F2, E2F3,
E2F7, ECE1, EEF1G, EFCAB14, EFHD1, EFHD2, EFR3A, EHD1, EIF1AD, EIF5, ELK4, ELOVL6, EPAS1, EPDR1, EPHA4, EPS8, ERCC6, ERLIN1, ESRP1, ESRRA, ETS1, ETV3, EXOC7, EXOSC6, EXTL2,
FAAP100, FADS2, FAF1, FAM234B, FAM3C, FAM78A, FANCC, FAT4, FBXO33, FBXW11, FEM1A, FJX1, FKBP5, FMC1-LUC7L2, FMR1, FNDC3B, FOXRED2, FUT4, FZD4, GALNT2, GCLM, GFAP, GFM1, GGA2, GINS3,
GINS4, GJA1, GJC1, GNA11, GNG2, GOLGA1, GOPC, GPBP1L1, GPC1, GPR160, GPRC5A, GPRC5B, GRB10, GRHL1, GRWD1, GSK3B, GTF3C3, GTPBP2, GUCD1, GUF1, GYG2, H2AC11, H4C1, H4C11, H4C16,
H4C2, H4C3, H4C4, H4C5, H4C6, H4C8, HADHB, HDGF, HIC2, HIF1AN, HMGA2, HMGXB4, HNRNPH2, HNRNPU, HOMER1, HS6ST1, HS6ST2, HSPA12A, HTATIP2, HTATSF1, HYCC2, IBA57, IER3IP1, IL17RA, IL2RG,
IL6R, INHBB, INO80D, IPMK, IRAK1, IRF4, IST1, ITGA1, JARID2, JMJD1C, JOSD1, KARS1, KATNAL1, KBTBD11, KCNC2, KCNIP4, KCTD15, KHDRBS1, KHNYN, KIAA0319L, KIF1B, KIRREL1, KLC2, KLF16, KLHL24,
KMT5C, KNOP1, KPNA4, LACC1, LANCL1, LAPTM4A, LARP1, LASP1, LCOR, LCORL, LDB1, LEMD2, LFNG, LIG4, LMLN, LNPEP, LONRF2, LRRC58, LRRC8A, LRRC8B, LTBP3, LUC7L2, MAGI2, MAN1B1, MAP1B,
MAP2K7, MAP3K1, MAP3K11, MAP3K2, MAP3K3, MAP6, MAP7, MAPRE2, MAU2, MAVS, MCAM, MCL1, MECP2, MED14, MED28, MEF2D, MEGF9, METAP2, MFHAS1, MGAT1, MGAT4A, MICU1, MIDEAS, MITF, MKNK2,
MLF2, MOBP, MON1B, MPRIP, MRPL30, MSI1, MSN, MSRB3, MTAP, MTMR3, MUL1, MXD4, MYLK, MYO18A, MYO1E, NAA15, NAA25, NBEAL2, NBR1, NCAM2, NCK2, NDFIP2, NDUFA5, NECAB3, NEMP1,
NET1, NHLRC3, NHSL3, NIBAN2, NIN, NIP7, NIPA1, NKAPD1, NMT1, NOL4L, NOP16, NOS1AP, NR1D2, NR5A2, NRBF2, NTRK2, NTRK3, NUP210, NUP43, NUP50, NXF1, OAS3, OAZ2, OMA1, OPCML,
OSBPL9, OSTM1, OTUD7B, P4HB, PABPC1, PAFAH1B1, PAK2, PAN2, PANK2, PANX1, PAQR4, PARD6B, PBX1, PCBD2, PCBP2, PCDHGA1, PCDHGA10, PCDHGA11, PCDHGA12, PCDHGA2, PCDHGA3, PCDHGA4, PCDHGA5, PCDHGA6, PCDHGA7,
PCDHGA8, PCDHGA9, PCDHGB1, PCDHGB2, PCDHGB3, PCDHGB4, PCDHGB5, PCDHGB6, PCDHGB7, PCDHGC3, PCDHGC4, PCDHGC5, PDHA1, PDPK1, PEAK1, PEBP1, PEDS1-UBE2V1, PELI2, PGP, PGRMC2, PHLDB2, PI4K2B, PIK3R2, PIP4K2A, PLBD2,
PLCB3, PLCXD1, PLEKHG5, PLEKHN1, PNISR, POLR1G, POLR2D, POU2F1, PPARA, PPARGC1B, PPCS, PPM1L, PPP1R37, PPP2CA, PPP4R3A, PRDM1, PRELID2, PRICKLE1, PRKAA2, PRKAR2A, PRRC1, PRTG, PSMD13, PTAR1, PTBP1,
PTBP3, PTCH1, PTGFRN, PTPN18, PTPN4, PTPRG, PTPRJ, PUM2, QKI, QPRT, QSOX2, RAB13, RAB6B, RAB7A, RALGPS2, RASAL2, RASSF3, RBAK, RBCK1, RBM14-RBM4, RBM20, RBM4, REEP3, REL, REST,
RETREG2, RETREG3, RFC5, RFTN1, RHOA, RHOT2, RIT1, RMND5A, RNF128, RNF169, RNF44, RNMT, RORA, RPL22, RPL23A, RPL28, RPL37, RPS2, RPS3, RREB1, RSRP1, RTCB, RUFY3, SAE1, SATB2,
SBK1, SBNO1, SCAF11, SCLY, SCML2, SDC1, SEC22A, SEL1L, SELENOF, SELENON, SEMA4B, SEMA4C, SEMA4D, SEMA7A, SEPTIN11, SERTAD3, SGCB, SGPL1, SH2B3, SH3BP5L, SHC1, SHROOM4, SIDT1, SIK3, SIRAL2,
SLC16A7, SLC17A7, SLC19A1, SLC1A2, SLC25A30, SLC26A1, SLC29A4, SLC2A14, SLC35A4, SLC37A3, SLC39A9, SLC44A1, SLC4A7, SLC68A1, SLC6A14, SLC6A15, SLC6A6, SLC71A2, SLC7A2, SLFN5, SMARCD2, SMG1, SMURF1, SNRPD3, SNX1,
SNX12, SNX18, SNX27, SNX33, SNX4, SOD2, SOX4, SP1, SPATA13, SPOPL, SPTBN1, SRPK1, SRSF3, SRSF6, SS18, STARD13, STAT3, STC2, STK35, STK38, STK4, STOX2, STRN, STX6, SUV39H1,
SV2A, SYDE2, SYN2, SYPL1, SYVN1, SZRD1, TAB3, TAF5L, TAOK1, TARS2, TBL3, TDG, TENT5A, TENT5C, TET2, TET3, TGOLN2, THBS1, THOC5, THRA, TIA1, TMCC2, TMED9, TMEM135, TMEM14C,
TMEM168, TMEM177, TMEM181, TMEM237, TMEM250, TMEM87B, TMF1, TNFAIP1, TNFRSF12A, TNPO2, TNRC6A, TOR2A, TP53I13, TP53INP2, TPM4, TRAF6, TRIAP1, TRIM71, TRPS1, TSEN54, TSPAN12, TSPAN14, TSPYL4, TUB, TWSG1,
TXNRD1, UBE2F-SCLY, UBE2K, UBE2L3, UBE2R2, UBE2V1, UBN1, UBQLN1, UBR7, UBTD1, UCK1, UGGT1, UNC13A, UNKL, UPF1, USP12, VEZF1, VPS37B, VPS4B, VPS50, WAC, WARS1, WDR1, XIAP, XKR7,
XPNPEP3, YES1, YOD1, YWHAB, ZBTB10, ZBTB34, ZBTB38, ZBTB5, ZBTB7A, ZC3H12C, ZC3H7B, ZDBF2, ZDHHC11, ZDHHC7, ZDHHC9, ZFYVE1, ZKSCAN5, ZMYM2, ZNF254, ZNF281, ZNF324, ZNF343, ZNF385A, ZNF395, ZNF460,
ZNF518A, ZNF543, ZNF618, ZNF624, ZNF655, ZNF70, ZSCAN29, ZSWIM3, ZSWIM4, ZSWIM6
